maternal behavior
Gallus gallus, Gene Ontology annotations

Female behaviors associated with the care and rearing of offspring.

Identifier: GO:0042711
Synonyms: maternal behaviour
Parent terms: is a parental behavior
Aspect: biological process
Evidence codes: IEA electronic annotation

Genes annotated directly (1):
- OXTR (oxytocin receptor): involved in, IEA
